Gene set: seedling (part 2 of 2)
Species: Homo sapiens
Database: Harmonizome dataset TISSUES Text-mining Tissue Protein Expression Evidence Scores
Description: The embryonic product of the germination of a seed. The young shoot and root axis. (BRENDA Tissue and Enzyme Source Ontology, BTO_0001228)
Set type: tissue
Association: protein-tissue associations from automated text-mining of biomedical literature
Measurement: association by text-mining

Genes, continued:
PHC2, HSP90B1, OSTM1, CEP104, KCNC1, VPS52, KCNJ8, GLRX2, TBX18, LTB, DNAI1, SCN3A, KHK, NFATC3, PIK3CA, PLEK, RAC2, MTCH2, CAMK2G, TMPRSS15, PRSS12, ACTA1, ANXA5, AGTR1, CNTN2,
NFKBIA, GCNT4, CACNA1S, PGC, SGCD, SMCP, ANKRD1, PRSS8, PPARA, GNAQ, ADD3, GDF6, FXYD1, AHCY, ETF1, ISL1, PRKD1, MSTN, RPS6KB1, KLK6, TPM3, PTPN11, SIRT1, GSK3B, LOXL1,
FOXRED1, MYOM2, BNIP3, ACRBP, CD58, COL1A1, PGM2, A4GALT, CCND2, NRG1, RAB10, FEZF1, PARVA, ANXA11, MCAT, NPHS1, ANK2, KCNJ4, S100A1, UTRN, RCAN1, LACTB, FUT4, XIRP1, SI,
EFNB1, APRT, MYRF, QDPR, SOX2, OBSCN, AKAP13, TCF4, BAG1, PIN4, PALLD, NTSR1, KCNE2, KERA, SYNE1, MAPK8, OR6B2, CLNS1A, PRCP, RPE65, TNKS, GCNT1, ZFR, CCDC34, RYR3,
NR3C2, TRPM4, CAST, OXTR, MYBPC2, F13B, PPIF, ST8SIA2, AGT, GRK2, BECN1, GCNT2, TPR, TIGAR, RECQL4, WDHD1, NEB, VPS4A, KCNIP2, FICD, ANGPT4, PSTPIP1, MESP1, FCGR1A, TRPC1,
GUCY2C, PPARGC1A, MAPK3, NUTM1, CDK1, TACSTD2, PVALB, LBX1, FANCB, CACNA1C, SOCS3, MYL12B, MAN2C1, THRB, YY1, SDHB, DYRK1B, JAK2, MFN2, SOX1, CMAS, PDE5A, FAM170A, TRPC6, BHLHE41,
DFFA, MAP1B, ABCG4, HMX3, CDKN1C, PGA3, PGA4, NFE2L2, UCP3, ITPR3, ATP2A1, ITPR1, BAD, UCN, UTY, TNNI1, PGRMC2, SOCS2, MAPK7, MGARP, MYL3, SLC2A4RG, TRO, CTPS1, PTPN12,
NPPC, DYSF, ANK1, ZNF347, FUT1, AK1, H1-8, PTPRD, ADRA1D, APCS, POU2AF1, NOX4, ADORA1, DSPP, ADD1, TMBIM4, ADCY6, KLF10, FAT2, CACNA1G, PDE4A, AKAP7, GATA6, DDIT3, KCNJ3,
KCNA2, HNF4A, PPP3CB, CD8B, AADAT, NUAK2, MAT2A, MIXL1, ITCH, NONO, MECOM, FBXL15, CSN3, SGCA, RGS4, CFP, SYNM, NQO1, SEPTIN1, IRX4, ERBB4, CKAP5, GHSR, HINT1, HDAC2,
HCN1, SCN4A, MUC2, ADRA1A, CABIN1, FGFR1, SERPINE2, MAPK9, HYLS1, AKAP1, PAX3, THAP3, AKT2, CNOT1, CREB1, SS18, ENG, PABPC1, SCN8A, TRIM72, PSMC6, NFATC4, MST1R, SACS, PROKR1,
TFG, SF1, KCNE3, SNN, OLFM2, AAAS, KLF4, ASPH, LY86, MYPN, ILK, CREB3L1, BAIAP2, MYH7, PIDD1, EGR1, TWF2, MDM2, NRF1, CYP2J2, EFEMP1, PPARD, TBX20, CAPN2, MRI1,
TAMALIN, SGCG, MYL1, FGF5, CKM, EIF2AK3, FOXO3, SHKBP1, UTS2, MAPK1, TPM2, IGHMBP2, P4HB, ZFPM2, ADIPOR1, ITGB1BP2, IGF1R, TMOD1, BMP10, TAGLN, CA5A, KAT2B, NEBL, ADGRG6, NSF,
GATA5, SCN1B, NANOG, DNMT3B, NRL, MYOZ1, PDE4D, SMARCA2, WNT11, RAB27B, RPS6, SLURP1, CORIN, SLC9A1, SH2D4A, MSI1, XPO5, IFITM5, DUX4L6, HEY2, SMYD1, DMPK, CFH, SLC6A3, FLI1,
MYOT, PTPN1, SKI, CACNB2, LRRC10, MMP10, ACE2, FGD5, STS, CFL2, FYN, CHIA, FBRS, RLN1, OPA1, TTYH1, ZYX, DGKQ, HOXC6, PTPN3, ARF1, CAPN3, BEAN1, RPL34, CLIP1,
HSF1, ATF6, SLC4A4, SYPL2, MLC1, ITGB2, IL13RA1, CDK7, FAF2, CACNA1H, ALDH2, TMX1, RGS3, RAPGEF3, CDK2, ROCK1, MYOM1, UBE2D2, SKIDA1, GBE1, MYL12A, ADRA1B, NAV1, DTYMK, KLK11,
NFATC1, FPGT, IFNA17, HRK, FBN1, NOS1, UCN2, KIFBP, COPB2, DNM1L, PDE3A, SCNN1G, BMP7, RBM10, POU3F4, AHNAK, PIK3CG, KCND2, APLNR, IRS2, CTNNBIP1, ROCK1P1, VDR, KCNK9, ERF,
RAPH1, ADD2, NRCAM, DGKZ, LEMD3, KCNAB1, HLA-F, HCG4P11, TBC1D4, ITPR2, ACTN2, HSPB2, OSTC, STK11, PFKFB1, HOXB3, UCP2, FXN, TRIM55, LOXL2, HLF, EIF4EBP1, FUT2, GPR176, PRKAG2,
FKBP4, CLCN3, F2RL1, DYRK1A, EPHB3, BTC, ANK3, ACP4, SLC2A4, POPDC2, ULK1, MFN1, FOXG1, KCNMB1, ACTN1, HBEGF, CCT4, POPDC1, NPR3, GNA11, HMGCS1, GHRL, TIMP4, CRHR2, ATG7,
IL11, MCAM, BMP1, CD1A, SELENOS, TBX3, ADIPOR2, MAPKAPK2, XCL1, TBC1D1, ALPK3, SDC2, RGS5, EPOR, DAB2, HM13, FHL2, RXRA, NF2, GDF15, HSPA1L, STX4, PSG8, AKAP5, PXN,
NUP62, ATP2C1, GDF5, H1-3, CDK4, ANXA7, HMGCS2, CDC37, SALL4, RPS6KA5, MIF, XYLT2, KCNA1, DEGS1, RBM20, GNA15, TCAP, HES3, ATG5, CAVIN4, PAK1, AIFM1, MIA, TRPV1, CDT1,
MIRLET7A3, TBX6, CLDN11, HLA-DRB1, STAT1, CXADR, SEMA6A, EIF6, CALCR, CRX, HAPLN1, HSPA1A, GRB2, NCKIPSD, XIAP, PRCC, SGCB, TRPC4, CRB1, RBP3, CXCL13, DUX4L8, PREP, KCND3, CAV2,
STIM1, IAPP, HDAC1, LDLRAD4, BCL2L13, PROC, MAP1LC3B, SSX2B, RFC1, NR2E3, YIPF1, NANP, CACNA1F, ADGRB1, RAMP2, DLG1, SIRT3, PLIN5, THAP5, CDKN1A, MAS1, TAFAZZIN, EN2, DRG2, ADO,
APAF1, CDH7, LAMP2, PPP1CA, RAMP3, EPHX2, SLC10A1, NPC1, ANXA2, EEF2K, TMEM43, KCNQ5, MAP2K1, DKK3, CRB2, KIAA1549, SH3GL1, SNRNP27, PPP3CA, RS1, GRID1, NBL1, AKR1C3, FSTL1, PSD2,
DDX19B, PIK3CB, ADRB3, CTNNA3, BCL2L11, PCSK6, NAA20, TECTA, ATP1B4, FKTN, GJA4, PPP2CA, ECE1, CHRNA1, TRIM63, CALCRL, SP1, KCNE5, EPB41L1, ENO3, SHROOM3, MYL7, NOX1, SEMA7A, SSPN,
TEAD4, FCGR2A, LRP6, PURB, ARNT, CDH19, TXNIP, TGFBI, DEFB1, GJD3, DNPH1, CASP14, MRPL58, MYH10, PPP1CB, LRIG2, PABPN1, RGS6, ATP6V1H, RFXANK, ZNF354B, KCNK2, CD22, LEPR, PIGT,
IFT80, FEV, HAVCR1, OXCT2, NAPRT, MYH11, HEXIM1, GSN, BIN1, CAPN15, KCNG2, GRK5, INPP5F, ZACN, ALDOC, REXO2, PKD1, NOBOX, CLCN2, MTMR14, CHRNA4, MYH2, LPO, SGTA, PRKG1,
SMYD2, TRPM7, PPP1R1A, KCNE4, CYBA, ANKRD2, AARS1, SIRT2, KCNQ4, CD7, PRSS21, GYPE, CHRNE, CYP11B2, RAMP1, ATP6V1F, ALDOB, ACTR2, MAD2L2, EMB, CCNT1, C4A, TNP1, MYOZ2, DIABLO,
ERBB3, PKD1P6, TRIM54, STXBP3, BMPR1A, TNFRSF4, CYBB, GJB3, MAP2K7, GCLC, LARP1, ITGA7, FCER2, RETN, TES, ARHGEF12, SIRT6, PPP3CC, CDK8, EIF4E, DGKA, PRG4, SLC25A28, KCNN3, GNPDA1,
CDK11A, CDK5, PPP2CB, NRAP, ATP6V1E1, NXT1, ACP1, PLCB1, KLF2, EGLN3, PPP5C, ECM1, PPEF1, CACNA2D1, UGCG, PNPLA2, MEFV, CPB2, AMPD1, FOXB1, FST, AHNAK2, VGLL4, HCK, CD74,
IGFBP5, GLP1R, HSPB6, VAMP3, IL33, RING1, ACTN4, DHODH, TRIM9, TPCN1, KLF15, BBC3, CFL1, CT45A1, MARCKS, RRAD, CKMT2, JAK1, KCNB2, KLK5, FNDC1, ATP6AP1, SNTA1, HDAC7, RAE1,
ATR, ORAI1, COL17A1, PINX1, PHPT1, ERN1, VASP, SIRT7, RPL27A, TMPRSS11D, PKN1, GARS1, CPA1, PPP6C, PRDX3, FERMT2, HAX1, ARRB1, PPM1D, PCTP, PALS1, CNTN6, THBS4, EDARADD, TIMP3,
DHRS7C, PLA2G2D, IKBKB, MCM7, VEGFB, SIRT4, PPP1CC, ADORA3, ZP3, UGT1A3, CYGB, GZMM, ZNF629, INSC, ZNF763, ZNF501, RAPGEF4, TBXA2R, OTX2, ZNF569, CYTL1, SMAD3, FAT3, THRA, FBN2,
AXL, NOTO, NLRP1, SAV1, ATP1B1, COL10A1, PLA2G6, TMEM182, AGTRAP, JARID2, ZNF44, DDX46, KCNN2, APC2, TNFRSF1B, GPD1L, MRTFA, CLCA4, S1PR2, AGAP2, FGF21, DR1, PRKCA, RNASE2CP, S1PR3,
CHRM1, OBSL1, ATP6V0D1, YY2, CREM, POU3F1, CLCA1, SLC8A2, SGK1, LIFR, ZNF436, PDGFC, MASP2, BCL6B, MYBPH, KCNA6, MPDZ, F2R, ARF6, KLK8, WNT3A, PAM, CCND3, EIF2S2, FBXO25,
HCN3, TAL1, IGF2R, RPS8, CLCA2, CPT2, RPS6KA1, PIGH, RFX1, PNKD, CRIP3, AHCYL2, IL18, TRPC5, IMPG1, COX4I1, TMOD4, DYNLT1, SLC3A2, RFC2, SRSF2, TBX2, IL17C, SFI1, P2RX1,
EPHA7, TCF3, FGF16, JUND, EDN3, XPO1, MAPK11, SPINT1, PTCH1, CHKB, ATP2A3, NTF4, RHEB, PCDH9, SEPTIN6, HSPBP1, LDHAL6B, TBK1, P2RY2, PPP4C, LRRC39, PRP4K, RHCE, DLEC1, XBP1,
SOX6, SMOC2, KRT4, DPYSL4, SIRT5, PTP4A2, SAA1, UBTF, BNIP3L, RHOD, CCNA2, SLC38A2, TLK1, ROBO2, LMNB1, PCDH11Y, JPH1, PLXNA2, C9, HAS3, SLC25A4, TCF21, TRPV2, AIRE, LNPEP,
MYMK, FADD, POLR1A, AGFG2, RPTOR, CKB, GRAP, SLC38A5, IRX5, GP2, ITGAX, ATP2B4, MYH3, TNS1, GPIHBP1, STXBP4, S1PR1, NFATC2, FNDC5, PCDH17, PDP1, POPDC3, AMOT, EIF2S1, ATF2,
PCDH11X, SMR3A, MMUT, BMPER, CBLIF, CCNDBP1, NAMPT, PDE6D, DERL3, YKT6, DAD1, PSPC1, PITX2, RO60, PMEL, TARBP2, EZR, STK4, RANGRF, MLXIPL, EDNRB, WDR26, ANG, MATN3, ABHD16A,
E2F1, MYC, CIB1, TAB1, RGS16, GET4, CHURC1, HOXD3, FBXL22, MIR133B, ALKBH5, RBM24, MYH4, AOC2, ARL2BP, OSTN, DPT, CD226, PAGE5, MAG, APPL1, LMCD1, CXCL3, AKAP3, SYK,
AKR1B1, CENPV, CEBPZ, PRKD3, LAMA2, TNXB, TNXA, ESRRA, SCN3B, PURA, P2RY6, ABCA4, SREBF1, ATF4, IGLV2-8, ORC3, PLK4, PDCD7, NR0B1, GABARAPL1, IL3, CRABP2, HSD17B6, CCDC27, ITGAV,
SOX17, CCN4, AHCYL1, VIPAS39, CCDC9B, CREB3L4, TFEB, NMS, AMPD3, SSR3, FKRP, HDAC3, CTNNA1, MAOA, ATL1, MKRN1, MLF1, DEXI, BTK, FOSB, MYLK3, AGRN, CDH16, CTSS, MEOX1,
DUT, SNHG12, GYG1, BIRC3, MTM1, ROBO1, MIR27B, SLMAP, ABCC9, PTK2B, AKAP17A, FGF11, RPS6KA2, RBM4, EP300, COL6A1, VAX1, YARS2, LAMC1, MYOZ3, SORBS2, BCL6, HTR1E, CRH, DCLK2,
CASP2, VDAC1, CYLD, TXN2, ARHGAP4, LDHAL6A, M6PR, RLBP1, CUTA, PEX10, MBTPS2, NFIC, IRAK1BP1, LMAN1, NFIX, ZFP14, DPP6, FAT1, FAT4, SDC4, SERPINA6, SMTN, HOXB9, COL15A1, PCDH1,
PLXND1, SUV39H1, TDP1, PDLIM3, GIPC2, LIPE, HDC, BIRC2, UCP1, RAB4A, FOSL1, NAB2, RASD1, FOXK1, GPX3, TUBG1, EMX2, DTNB, AGTR2, UNC45B, TEAD1, ETV6, DERL1, SHE, HSPA5,
NMT1, RNF31, FERMT3, OSM, MYH9, XYLT1, CTRB2, GGN, TXNRD2, PRSS58, ZNF667, CCNB1, TRPM5, MBL2, CFHR1, ATP6AP2, TERT, PKD2, NRN1, MIR19A, RNF13, DUSP6, NACA, POLDIP3, COPRS,
SIMC1, KCNQ2, NOCT, PZP, TXNL1, STX1A, EGFL7, ROCK2, BHLHE23, GCH1, KCNK3, CSMD1, SULT4A1, CTRB1, MARK3, SLC18A3, PCBD1, USO1, SEPTIN7, NARF, ADSS2, QPRT, BAG3, SLC16A1, FCGR3A,
STIM2, PMP2, LSM5, MITF, USP5, CTTN, NR4A1, ASPSCR1, OPRL1, BTAF1, TRHDE, SLC29A1, C1R, SMPD2, ANGPTL6, LCMT1, CYP19A1, ITGB1, CNTN3, UQCRFS1, PMCH, FKBP2, THEM5, SULT1E1, UTS2R,
HES5, POLR1C, CD177, RBMS1, CPT1A, E2F4, PLA2G4A, CTNND1, PLTP, SPPL2C, PTGER4, CDC37L1, NR2F6, RCAN2, DENND4C, PHLPP2, JPT1, CDA, MAGEE1, JDP2, H1-2, FLT4, CDKN1B, MREG, ANGPTL4,
GYPC, MAPDA, MYOF, NCBP1, ADAM12, PROKR2, SNTB2, CSK, SYT2, FOXD3, TLE5, SHOX2, COL7A1, RBP1, PRPS2, ABCC2, RDH8, WNT2, TUFT1, CTH, FMOD, MARK2, ATP1A1-AS1, ADAM17, C1S,
PPP1R11, TANC1, FADS2, PLCG1, TFB2M, ATF3, HRH2, RSPO3, SARS1, SCGB1D1, UNC13B, UROS, PCDHGC3, CLEC3A, RALA, NOL3, CELF1, REL, PKP4, CISH, KCNAB2, TRIM21, C1QTNF6, SPAG7, GDF7,
USP19, SIRPA, CSRP2, S1PR5, FBXO17, ROBO4, HOXB5, APEH, SLITRK1, IFT122, MC1R, CFB, PPP1R12C, MLNR, CRB3, TFAP2C, ATXN3, FOXP2, CTNNA2, IGLV1-50, CTNS, MRC2, CAMTA1, C1QTNF9, GNE,
PRDM16, FBXW7, POLL, MAP2K6, PSMA2, KCNG1, CARTPT, HTRA2, MIRLET7C, MAP1A, SPG11, IRX1, UBE3A, PTPRS, TFF1, PSPH, IL18BP, CD33, DBNL, STX2, EPX, PPM1K, TNFSF10, LIMS2, KCTD6,
RCC2, ZNF484, RHOQ, SEPTIN4, TBX4, RIMS3, GPR17, UGT1A6, CAMK2D, FURIN, TEAD2, COX15, DIPK2A, PSMB7, CTXN3, CRMP1, CLEC2B, THRSP, PROK1, AQP5, PRPS1, SDR16C5, CACNG7, LIMS3, FSTL3,
MAGEC1, LUZP6, NAALAD2, COBL, ACOT1, YWHAH, SELENBP1, NPTX2, SMARCA4, CLEC10A, GPBAR1, DAPK3, AKAP10, IBSP, LTBP1, NUMB, AVPR2, PTPRB, FLCN, HOMER1, TXNDC9, MT3, CXCR4, ACOT2, SMC3,
MYH1, PRPF3, MYLK4, CLNK, SELENOI, ARMC3, OR51E1, CACNB1, PMP22, CLPX, INPP5B, KIF1B, TOE1, JAZF1, GATA2, SLC43A2, RBPJ, NUCLEOLIN, CCNT2, HNRNPDL, SERHL, HADH, MPP3, KCNB1, HSPB7,
PDE4B, FBXW10, S100A6, MSX1, PSMD13, CRTAC1, PTH2, PLEC, GBP3, KCTD5, PATE1, LDHA, RIPOR2, MCCC1, STAR, HLCS, MRPL39, NDUFB5, OSMR, CRHR1, BDKRB1, GINS3, ADSL, SFRP2, MYH7B,
ISX, VANGL2, PGLYRP1, NGB, RASA1, TSPAN7, CEBPD, VKORC1, TGFBR1, HRG, MTTP, HADHB, ITIH3, NEURL2, SLC16A4, PDE1C, SGK3, PIAS1, CNP, TRPM6, COL2A1, FUCA1, KCNG3, CITED4, SMS,
ETV4, HNF1A, PPAT, ATAD3A, SLC29A4, E2F3, NXN, MKNK1, APOA1, HADHA, KYAT1, DYNLT4, PDHX, LMX1A, CDH17, ABRAXAS2, TMEM88, FYRD1, CNTN1, PSG2, NSG2, LSAMP, STX6, SPRY1, CD163L1,
LRG1, TACR1, ACVR2B, NCS1, TNFRSF11B, LDHB, DPYSL3, CRK, TRPV4, EPB42, MYO18B, SOD3, PPP1R3C, LIPF, PLCB2, RAP1B, STK38, KLHDC2, HNRNPC, TLX1, TINF2, SLC8B1, BSCL2, MVD, IKZF3,
PNMT, THEM4, ARSA, ERO1B, TMEM132D, IGFN1, WNT5A, LGALS13, FGF4, DDX47, COX6A2, ECHDC2, OVCH1, CREBBP, ERCC1, NINJ1, PLIN1, SP7, PFAS, SSB, MAP4K3, SLC39A6, JUNB, GP1BA, NPB,
CUL2, HPSE, OR5AC2, VIT, RNF25, AQP7, LDHC, CAVIN1, PPIB, SLC16A3, PANX2, CNST, SERPINH1, SNRPA, BTG3, AKAP9, CNN1, SQSTM1, USF1, HUNK, AMOTL2, OCM2, TRAC, SELPLG, NHLH1,
RNF112, SCN2B, COX11, ROBO3, MMP26, LHX2, EPHA6, OCM, SNW1, EIF3C, PDLIM5, HSPB3, ADM2, CSRNP3, PGM5, ADH7, ADAMTSL3, QTRT1, IGLL1, TBCB, HSPB1, NEDD4L, DPP9, HLA-G, PTGFR,
ELAVL3, HSD11B1, CAMK1, SEMA3C, PTBP2, SLC1A5, TSPAN10, DUSP5, EPAS1, HRH1, ACLY, NDRG2, ID2, NUP214, GPATCH8, THBS2, TNMD, LITAF, RAB8A, IGBP1, LARP6, TYK2, PLA2G10, PLA2G2A, ATG4C,
ASB15, NTN1, DDAH1, FKBP1B, PLCL1, MIA2, MS4A8, ACOX1, CASZ1, DNAJC5, PDCD4, MTG1, SLAMF8, GRN, TICAM2, OIT3, DEFA5, CYTH1, DOCK9, KCNK10, DDN, KL, RPS27, CD276, DDIT4,
CENPF, TEK, OAF, VGLL3, DLX5, GATAD1, HAPLN4, TPBG, MIR22, TDG, MYL11, GOLGA2, GSK3A, IFT20, RPL7A, ACVR1B, CYS1, TSSK6, RRM1, METTL13, PTK2, CD46, TPP1, PARM1, KLRC3,
PRPF39, SNED1, SSX1, PTGIR, NEUROD1, PAAF1, PDE7A, PIK3C3, NAP1L1, MSC, BCL2A1, PINK1, CCL13, NBPF1, SELENOW, SERPINA9, DHRS2, TFE3, TGM4, RAB2A, OSBPL8, YOD1, RIMS2, GBX2, ICAM2,
SARDH, MYL10, FGF13, ADGRL3, P4HA2, ST13, IFT140, ATM, ACADVL, ITGAE, MID1IP1, S100P, PCSK9, NEXN, RPL39L, PACSIN1, DUSP1, ZIC2, E2F5, DNAI2, ARPC3, SLC29A2, TSLP, SIL1, KLK10,
ASCL2, EIF5, PLD1, UCN3, ACSS3, CLIC2, CNR1, COX6A1, PTCD2, RAB18, SNRNP40, TPSG1, SHF, TNFRSF8, TLX3, COIL, FGF17, HSD11B2, SNAP23, CYP4B1, FOXA2, TLR5, TP53BP2, EXO1, PRLH,
UCK1, HMOX2, VEZF1, NFKBIZ, STX8, MINDY3, CAMK4, PHB1, SPTB, UCKL1, TIPARP, SHC3, KAT5, KCNA3, SOX10, OXCT1, FRG1, TRPC7, FGF9, EHD3, KNL1, INPP5A, DPYSL5, MIR222, GJC3,
NLRP3, PAX1, RAX, SGCZ, GTF2H5, MCL1, IL5, AKR1C4, LPCAT1, ID3, TLR1, MASP1, SMN2, MYO6, CDYL, NPSR1, FEZF2, ELAVL2, E2F6, HFM1, LAMA4, RGN, SGSH, OR10K2, GPER1,
ETV5, FCGRT
